cyclin B1-CDK1 complex
Canis lupus familiaris, Gene Ontology annotations

A protein complex consisting of cyclin B1 and cyclin-dependent kinase 1 (CDK1). Cyclins are characterized by periodicity in protein abundance throughout the cell cycle. Cyclin-dependent kinases represent a family of serine/threonine protein kinases that become active upon binding to a cyclin regulatory partner.

Identifier: GO:0097125
Parent terms: is a cyclin-dependent protein kinase holoenzyme complex
Aspect: cellular component
Evidence codes: IBA biological aspect of ancestor; IEA electronic annotation

Genes annotated directly (1):
- CDK1 (cyclin dependent kinase 1): part of, IEA

Genes annotated directly: part of, IBA (5):
- CCNB1 (cyclin B1)
- LOC487020 (G2/mitotic-specific cyclin-B1-like)
- A0A8I3MVX6
- A0A8I3PB01
- A0A8I3NMS6
